Organism: Danio rerio
Source: Alliance of Genome Resources disease annotations
Evidence codes: IEA electronic annotation

Associated genes (1):
- glb1 (galactosidase, beta 1): implicated via orthology, IEA based on GLB1 (Hsa)

Disease: mucopolysaccharidosis type IVB
A mucopolysaccharidosis IV characterized by skeletal dysplasia, corneal clouding, and increased urinary keratan sulfate excretion that has material basis in homozygous or compound heterozygous mutation in the GLB1 gene on chromosome 3p22.3.
Identifier: DOID:0111392
Synonyms: beta-D-galactosidase deficiency; Morquio's disease Type B; Morquio disease B; Morquio disease type B; Morquio syndrome B; Morquio Syndrome, Type B
Parent terms: is a autosomal recessive disease; is a mucopolysaccharidosis IV
